# beta-catenin destruction complex disassembly

Organism: Canis lupus familiaris
Source: Gene Ontology annotations
Aspect: biological process
Evidence codes: IEA electronic annotation

The disaggregation of a beta-catenin destruction complex into its constituent components.

Genes annotated directly (1):
- SMAD7 (SMAD family member 7): involved in, IEA

Identifier: GO:1904886
Synonyms: APC-Axin-1-beta-catenin complex disassembly; Axin-APC-beta-catenin-GSK3B complex disassembly; BDC disassembly; beta-catenin degradation complex disassembly; dissociation of beta-catenin degradation complex
Parent terms: is a protein-containing complex disassembly; part of canonical Wnt signaling pathway
